GO term: endothelial cell apoptotic process
Species: Macaca mulatta
Database: Gene Ontology annotations
Description: Any apoptotic process in an endothelial cell. An endothelial cell comprises the outermost layer or lining of anatomical structures and can be squamous or cuboidal.
Identifier: GO:0072577
Synonyms: apoptosis of endothelial cells; endothelial cell programmed cell death by apoptosis; killing of endothelial cells; programmed cell death of endothelial cells by apoptosis; programmed cell death, endothelial cells
Parent terms: is a apoptotic process
Aspect: biological process
Evidence codes: IEA electronic annotation

Genes annotated directly (3):
- HIPK1 (homeodomain interacting protein kinase 1): involved in, IEA
- TNF (tumor necrosis factor): involved in, IEA
- BMPR2 (bone morphogenetic protein receptor type 2): involved in, IEA
